Pathway: Epinephrine Action Pathway
Species: Homo sapiens
Database: PathWhiz, Enrichment Map gene sets
Identifier: PW000638

Genes (47):
- KCNJ11 (potassium inwardly rectifying channel subfamily J member 11)
- KCNH2 (potassium voltage-gated channel subfamily H member 2)
- CACNA1H (calcium voltage-gated channel subunit alpha1 H)
- ATP1A2 (ATPase Na+/K+ transporting subunit alpha 2)
- ATP1B2 (ATPase Na+/K+ transporting subunit beta 2)
- CACNB1 (calcium voltage-gated channel auxiliary subunit beta 1)
- CACNA1G (calcium voltage-gated channel subunit alpha1 G)
- ATP2A2 (ATPase sarcoplasmic/endoplasmic reticulum Ca2+ transporting 2)
- ATP1B1 (ATPase Na+/K+ transporting subunit beta 1)
- HCN4 (hyperpolarization activated cyclic nucleotide gated potassium channel 4)
- ATP1B4 (ATPase Na+/K+ transporting family member beta 4)
- PRKAR1A (protein kinase cAMP-dependent type I regulatory subunit alpha)
- KCNJ4 (potassium inwardly rectifying channel subfamily J member 4)
- KCNJ5 (potassium inwardly rectifying channel subfamily J member 5)
- PRKACA (protein kinase cAMP-activated catalytic subunit alpha)
- ATP1A1 (ATPase Na+/K+ transporting subunit alpha 1)
- TPM1 (tropomyosin 1)
- KCNK1 (potassium two pore domain channel subfamily K member 1)
- ATP1B3 (ATPase Na+/K+ transporting subunit beta 3)
- SCN5A (sodium voltage-gated channel alpha subunit 5)
- SLC8A1 (solute carrier family 8 member A1)
- CACNA1C (calcium voltage-gated channel subunit alpha1 C)
- ATP1A3 (ATPase Na+/K+ transporting subunit alpha 3)
- KCNJ8 (potassium inwardly rectifying channel subfamily J member 8)
- ABCC9 (ATP binding cassette subfamily C member 9)
- FXYD2 (FXYD domain containing ion transport regulator 2)
- ABCC8 (ATP binding cassette subfamily C member 8)
- KCNE2 (potassium voltage-gated channel subfamily E regulatory subunit 2)
- SNTA1 (syntrophin alpha 1)
- SNTB2 (syntrophin beta 2)
- SNTB1 (syntrophin beta 1)
- ADRB1 (adrenoceptor beta 1)
- ALG10B (ALG10 alpha-1,2-glucosyltransferase B)
- CHRM2 (cholinergic receptor muscarinic 2)
- KCNE1 (potassium voltage-gated channel subfamily E regulatory subunit 1)
- KCNIP2 (potassium voltage-gated channel interacting protein 2)
- ATP1A4 (ATPase Na+/K+ transporting subunit alpha 4)
- TPM2 (tropomyosin 2)
- KCNA5 (potassium voltage-gated channel subfamily A member 5)
- KCNJ3 (potassium inwardly rectifying channel subfamily J member 3)
- KCND3 (potassium voltage-gated channel subfamily D member 3)
- PLN (phospholamban)
- DLG1 (discs large MAGUK scaffold protein 1)
- KCNJ2 (potassium inwardly rectifying channel subfamily J member 2)
- KCNQ1 (potassium voltage-gated channel subfamily Q member 1)
- RYR2 (ryanodine receptor 2)
- CACNA2D2 (calcium voltage-gated channel auxiliary subunit alpha2delta 2)
